# mucous acinar cell

Organism: Homo sapiens
Source: Harmonizome dataset TISSUES Text-mining Tissue Protein Expression Evidence Scores
Set type: tissue
Association: protein-tissue associations from automated text-mining of biomedical literature
Measurement: association by text-mining

Genes (30):
LMAN1L SIGLEC10 HTN1 CA6 CNGB1 DHRS2 AQP5 STATH MUC4 CA3 MUC7 CYS1 SLC12A1 TGM4 DBI VIPR1 MUC5B CANX LTF GNA15 GNA11 MCAM PCLAF LYZ CD79A
KRT5 CA2 CYP1A2 TRPV1 MUC1
